Gene list: Adenoviral infections
Species: Homo sapiens
Database: Enrichr library DisGeNET
Set type: genes associated with a disease
Resource: https://www.disgenet.org

Genes (55):
- CDKN2A (cyclin dependent kinase inhibitor 2A)
- CD40 (CD40 molecule)
- TEK (TEK receptor tyrosine kinase)
- SERPINB9 (serpin family B member 9)
- CSF2 (colony stimulating factor 2)
- G6PC1 (glucose-6-phosphatase catalytic subunit 1)
- FGFR1 (fibroblast growth factor receptor 1)
- UCP2 (uncoupling protein 2)
- IL18 (interleukin 18)
- NR1I3 (nuclear receptor subfamily 1 group I member 3)
- TNF (tumor necrosis factor)
- FOXA1 (forkhead box A1)
- DUSP6 (dual specificity phosphatase 6)
- CYP2E1 (cytochrome P450 family 2 subfamily E member 1)
- CXADRP1 (CXADR pseudogene 1)
- FGF2 (fibroblast growth factor 2)
- CXADR (CXADR cell adhesion molecule)
- FGFR4 (fibroblast growth factor receptor 4)
- PTGS2 (prostaglandin-endoperoxide synthase 2)
- LCN1 (lipocalin 1)
- PTEN (phosphatase and tensin homolog)
- IL24 (interleukin 24)
- SPG7 (SPG7 matrix AAA peptidase subunit, paraplegin)
- PRKAR1A (protein kinase cAMP-dependent type I regulatory subunit alpha)
- RORA (RAR related orphan receptor A)
- STAT3 (signal transducer and activator of transcription 3)
- ERBB2 (erb-b2 receptor tyrosine kinase 2)
- CDKN1A (cyclin dependent kinase inhibitor 1A)
- LINC01194 (long independently transcribed non-coding RNA 1194)
- CDX2 (caudal type homeobox 2)
- PIK3CA (phosphatidylinositol-4,5-bisphosphate 3-kinase catalytic subunit alpha)
- IRS2 (insulin receptor substrate 2)
- TP53 (tumor protein p53)
- HGF (hepatocyte growth factor)
- SLC12A9 (solute carrier family 12 member 9)
- LGALS4 (galectin 4)
- TNFSF10 (TNF superfamily member 10)
- TMSB4X (thymosin beta 4 X-linked)
- TRIM13 (tripartite motif containing 13)
- ITGB5 (integrin subunit beta 5)
- SMAD4 (SMAD family member 4)
- RB1 (RB transcriptional corepressor 1)
- CEACAM5 (CEA cell adhesion molecule 5)
- S100A6 (S100 calcium binding protein A6)
- CASR (calcium sensing receptor)
- PCK2 (phosphoenolpyruvate carboxykinase 2, mitochondrial)
- LRRC15 (leucine rich repeat containing 15)
- AIF1 (allograft inflammatory factor 1)
- MMP16 (matrix metallopeptidase 16)
- CD46 (CD46 molecule)
- HSPE1 (heat shock protein family E (Hsp10) member 1)
- FTCD (formimidoyltransferase cyclodeaminase)
- MT-CO2 (mitochondrially encoded cytochrome c oxidase II)
- VEGFA (vascular endothelial growth factor A)
- ARR3 (arrestin 3)
